proteasomal protein catabolic process
Arabidopsis thaliana, Gene Ontology annotations

The chemical reactions and pathways resulting in the breakdown of a protein or peptide by hydrolysis of its peptide bonds that is mediated by the proteasome.

Identifier: GO:0010498
Synonyms: proteasome-mediated protein catabolic process; proteasome-mediated protein catabolism
Parent terms: is a protein catabolic process
Child terms with annotated genes: proteasomal ubiquitin-independent protein catabolic process (1); ERAD pathway (61); proteasome-mediated ubiquitin-dependent protein catabolic process (268)
Aspect: biological process
Further genes annotated only to more specific terms: 309
Evidence codes: IBA biological aspect of ancestor; IDA direct assay; IEA electronic annotation; IGI genetic interaction; IMP mutant phenotype

Genes annotated directly (14):
- AT4G38930 (Ubiquitin fusion degradation UFD1 family protein): involved in, IMP PMID:35417702; IEA
- PBD1 (20S proteasome beta subunit D1): involved in, IEA
- RHF1A (RING-H2 group F1A): acts upstream of or within, IDA PMID:18552199
- ATE1: involved in, IBA
- AT2G29070 (Ubiquitin fusion degradation UFD1 family protein): involved in, IEA
- NPL41 (NPL4-like protein 1): involved in, IMP PMID:35417702; IEA
- UFD1 (ubiquitin fusion degradation 1): involved in, IMP PMID:35417702; IEA
- RPT5B (26S proteasome AAA-ATPase subunit RPT5B): acts upstream of or within, IGI with RPT5A PMID:19223514 | involved in, IEA
- CDC48 (cell division cycle 48): involved in, IMP PMID:35417702
- PBD2 (20S proteasome beta subunit D2): involved in, IEA
- AT2G47970 (Nuclear pore localization protein NPL4): involved in, IMP PMID:35417702; IEA
- RPT5A (regulatory particle triple-A ATPase 5A): acts upstream of or within, IGI with RPT5B PMID:19223514 | involved in, IEA
- ATE2 (arginine-tRNA protein transferase 2): involved in, IBA
- ZTL (Galactose oxidase/kelch repeat superfamily protein): acts upstream of or within, IMP PMID:14654842
